Gene list: TG(20:0/20:2n6/22:5(7Z,10Z,13Z,16Z,19Z))
Species: Homo sapiens
Database: Harmonizome dataset HMDB Metabolites of Enzymes
Link: http://www.hmdb.ca/metabolites/HMDB45942
Set type: metabolite
Association: protein-metabolite associations by manual literature curation
Measurement: association by literature curation

Genes (34):
APOA1, APOA4, APOA5, APOB, APOC3, APOE, CD36, CEL, CES1, CETP, CPT1A, CPT1B, CPT2, DGAT1, DGAT2, LIPA, LIPC, LIPE, LIPF, LIPG, LPL, MGLL, MOGAT1, MOGAT2, MOGAT3,
MTTP, P4HB, PLB1, PNLIP, PNLIPRP1, PNLIPRP2, PNPLA3, PNPLA4, SLC27A1
